Organism: Homo sapiens
Source: Enrichr library Cancer Cell Line Encyclopedia
Set type: genes highly expressed in a cancer cell line relative to other lines
Resource: https://portals.broadinstitute.org/ccle/home

Genes (98):
- RELN (reelin)
- PLEKHG4B (pleckstrin homology and RhoGEF domain containing G4B)
- CCDC198 (coiled-coil domain containing 198)
- TM4SF18 (transmembrane 4 L six family member 18)
- CDK15 (cyclin dependent kinase 15)
- HTRA4 (HtrA serine peptidase 4)
- CNOT11 (CCR4-NOT transcription complex subunit 11)
- LRRK2 (leucine rich repeat kinase 2)
- LOC100506421
- KLHDC7A (kelch domain containing 7A)
- LOC100129597
- SPINK13 (serine peptidase inhibitor Kazal type 13)
- NCKAP5 (NCK associated protein 5)
- PLPPR5 (phospholipid phosphatase related 5)
- GGTLC1 (gamma-glutamyltransferase light chain 1)
- WSCD1 (WSC domain sialate O sulfotransferase 1)
- SUSD4 (sushi domain containing 4)
- CLEC4E (C-type lectin domain family 4 member E)
- TRIM55 (tripartite motif containing 55)
- ODAPH (odontogenesis associated phosphoprotein)
- FPR1 (formyl peptide receptor 1)
- PORCN (porcupine O-acyltransferase)
- LHB (luteinizing hormone subunit beta)
- NDST1 (N-deacetylase and N-sulfotransferase 1)
- SLC6A13 (solute carrier family 6 member 13)
- ENTREP2 (endosomal transmembrane epsin interactor 2)
- HABP2 (hyaluronan binding protein 2)
- FIBCD1 (fibrinogen C domain containing 1)
- LRRC61 (leucine rich repeat containing 61)
- KCNJ16 (potassium inwardly rectifying channel subfamily J member 16)
- LOC100126784
- ARSL (arylsulfatase L)
- HSF2BP (heat shock transcription factor 2 binding protein)
- ANGPTL4 (angiopoietin like 4)
- SEMA5B (semaphorin 5B)
- SYNPO (synaptopodin)
- COXFA4L2 (cytochrome c oxidase hypoxia associated subunit FA4L2)
- GPX5 (glutathione peroxidase 5)
- POU3F3 (POU class 3 homeobox 3)
- KCNU1 (potassium calcium-activated channel subfamily U member 1)
- RTL3 (retrotransposon Gag like 3)
- UBA6 (ubiquitin like modifier activating enzyme 6)
- PDE11A (phosphodiesterase 11A)
- RAB42 (RAB42, member RAS oncogene family)
- SPATA18 (spermatogenesis associated 18)
- RTN4RL2 (reticulon 4 receptor like 2)
- LOC100506895
- EMX2 (empty spiracles homeobox 2)
- ISM1 (isthmin 1)
- RGS22 (regulator of G protein signaling 22)
- CPA6 (carboxypeptidase A6)
- LOC100652994
- SEMA6A (semaphorin 6A)
- KMO (kynurenine 3-monooxygenase)
- CXCL6 (C-X-C motif chemokine ligand 6)
- CFAP96 (cilia and flagella associated protein 96)
- BHMT2 (betaine--homocysteine S-methyltransferase 2)
- CDH6 (cadherin 6)
- CLDN2 (claudin 2)
- BRINP1 (BMP/retinoic acid inducible neural specific 1)
- CDH16 (cadherin 16)
- SLC17A3 (solute carrier family 17 member 3)
- FLG (filaggrin)
- ADAMTSL3 (ADAMTS like 3)
- LOC100507560 (uncharacterized LOC100507560)
- LOC100505562
- KCTD4 (potassium channel tetramerization domain containing 4)
- GAL3ST1 (galactose-3-O-sulfotransferase 1)
- TNFAIP6 (TNF alpha induced protein 6)
- ENPEP (glutamyl aminopeptidase)
- UGT2A3 (UDP glucuronosyltransferase family 2 member A3)
- HNF1B (HNF1 homeobox B)
- TGFA (transforming growth factor alpha)
- HOGA1 (4-hydroxy-2-oxoglutarate aldolase 1)
- BICC1 (BicC family RNA binding protein 1)
- OPCML (opioid binding protein/cell adhesion molecule like)
- RRAD (RRAD, Ras related glycolysis inhibitor and calcium channel regulator)
- COL7A1 (collagen type VII alpha 1 chain)
- LFNG (LFNG O-fucosylpeptide 3-beta-N-acetylglucosaminyltransferase)
- DNM2 (dynamin 2)
- LOC100506498
- KCNK3 (potassium two pore domain channel subfamily K member 3)
- LOC388630
- DMGDH (dimethylglycine dehydrogenase)
- PTCHD4 (patched domain containing 4)
- ALPK3 (alpha kinase 3)
- KCNJ15 (potassium inwardly rectifying channel subfamily J member 15)
- LOC100507487
- PSORS1C3 (psoriasis susceptibility 1 candidate 3)
- PDGFB (platelet derived growth factor subunit B)
- NR1H4 (nuclear receptor subfamily 1 group H member 4)
- SLCO4C1 (solute carrier organic anion transporter family member 4C1)
- TINAG (tubulointerstitial nephritis antigen)
- LOC401317
- FAM149A (family with sequence similarity 149 member A)
- HHLA1 (HHLA1 neighbor of OC90)
- LINC00619 (long independently transcribed non-coding RNA 619)
- IL4I1 (interleukin 4 induced 1)

Gene list: KMRC2 KIDNEY
